CSNK1A1L (casein kinase 1 alpha 1 like)
Homo sapiens, KEA3, STRING.bind library

Content: physical partners from STRING

Interacting proteins (66):
- CSNK1A1 (casein kinase 1 alpha 1)
- RGS1 (regulator of G protein signaling 1)
- RGS20 (regulator of G protein signaling 20)
- CUL3 (cullin 3)
- APC2 (APC regulator of Wnt signaling pathway 2)
- LRP5 (LDL receptor related protein 5)
- PRKACB (protein kinase cAMP-activated catalytic subunit beta)
- JUP (junction plakoglobin)
- AXIN2 (axin 2)
- LRP5L (LDL receptor related protein 5 like (pseudogene))
- SMO (smoothened, frizzled class receptor)
- GSK3A (glycogen synthase kinase 3 alpha)
- LTV1 (LTV1 ribosome biogenesis factor)
- UCK2 (uridine-cytidine kinase 2)
- GRK3 (G protein-coupled receptor kinase 3)
- GLI1 (GLI family zinc finger 1)
- TIMELESS (timeless circadian regulator)
- RGS7 (regulator of G protein signaling 7)
- RGS4 (regulator of G protein signaling 4)
- RGS19 (regulator of G protein signaling 19)
- TSR1 (TSR1 ribosome maturation factor)
- APC (APC regulator of Wnt signaling pathway)
- GRID2IP (Grid2 interacting protein)
- RGS2 (regulator of G protein signaling 2)
- PPP2R1A (protein phosphatase 2 scaffold subunit Aalpha)
- RGS3 (regulator of G protein signaling 3)
- RGS9 (regulator of G protein signaling 9)
- RGS11 (regulator of G protein signaling 11)
- RGS5 (regulator of G protein signaling 5)
- UCKL1 (uridine-cytidine kinase 1 like 1)
- WNT1 (Wnt family member 1)
- CRY1 (cryptochrome circadian regulator 1)
- BYSL (bystin like)
- DVL3 (dishevelled segment polarity protein 3)
- WDR64 (WD repeat domain 64)
- RGS6 (regulator of G protein signaling 6)
- RGS8 (regulator of G protein signaling 8)
- GLI3 (GLI family zinc finger 3)
- RGS14 (regulator of G protein signaling 14)
- ANKLE2 (ankyrin repeat and LEM domain containing 2)
- PRKACA (protein kinase cAMP-activated catalytic subunit alpha)
- CSNK1D (casein kinase 1 delta)
- RIOK2 (RIO kinase 2)
- A1BG-AS1 (A1BG antisense RNA 1)
- CTNNB1 (catenin beta 1)
- RGS21 (regulator of G protein signaling 21)
- RGS10 (regulator of G protein signaling 10)
- CRY2 (cryptochrome circadian regulator 2)
- GRK2 (G protein-coupled receptor kinase 2)
- UCK1 (uridine-cytidine kinase 1)
- GLI2 (GLI family zinc finger 2)
- RGS12 (regulator of G protein signaling 12)
- BTRC (beta-transducin repeat containing E3 ubiquitin protein ligase)
- CSNK1E (casein kinase 1 epsilon)
- AXIN1 (axin 1)
- DVL2 (dishevelled segment polarity protein 2)
- RGS17 (regulator of G protein signaling 17)
- RGS18 (regulator of G protein signaling 18)
- GSK3B (glycogen synthase kinase 3 beta)
- PRKACG (protein kinase cAMP-activated catalytic subunit gamma)
- FBXW11 (F-box and WD repeat domain containing 11)
- LRP6 (LDL receptor related protein 6)
- RGS13 (regulator of G protein signaling 13)
- DVL1 (dishevelled segment polarity protein 1)
- RGS16 (regulator of G protein signaling 16)
- PPP2R1B (protein phosphatase 2 scaffold subunit Abeta)
